# ZNF793 (zinc finger protein 793)

Organism: Homo sapiens
Source: ChEA3 tissue library, muscle
Content: genes co-expressed with the factor in samples of this tissue

Co-expressed genes (300):
SLC35E3, FAM221A, RP11-307A17.2, CA5A, OR7D2, SSTR2, LRRC57, RASEF, RP11-111M22.2, SLC27A5, RPAP2, ATP9B, FAM228B, NOPCHAP1, ADAMTSL3, KIF6, KIR3DX1, CCDC30, HINFP, CYP3A5, FRK, NIBAN3, FSIP2, CCDC125, SLFN12L,
EFCAB3, ZBTB8B, AC008072.1, RP11-10O17.1, FAM241A, SLC14A2, ZNF445, ZKSCAN3, CDKL5, NPFFR1, WDPCP, KIAA1328, ORC4, IKZF3, ZNF506, ACBD7, RP11-169L17.3, KLRD1, ZNF713, PDE6A, C2orf81, TCF23, OLA1P3, KPNA5, TPH2,
RP11-74M13.4, RDH16, ZNF471, AL023806.1, PLEKHD1, CATSPERG, ZNF493, ZNF26, MTO1, C4BPB, STK33, RP11-455G16.1, INTU, ZNF519, SPN, HELB, MCF2L2, SULT1B1, PARP15, KYNU, CHST12, ZNF562, RP11-536C10.3, TMEM192, GSTO2,
ZSCAN30, ASB3, LCLAT1, TEX9, PCDHA4, INO80C, TMEM212, HYKK, RPS6KA5, GALR1, UNC80, C12orf76, ZNF347, DPY19L2P2, RP11-124L9.2, OPHN1, FGF13, CYB5R5, MTRFR, ZC3H12D, ADGRF1, SPEF2, MIPOL1, FAM47E, ASTN2,
HLA-DQA1, ZNF670-ZNF695, ZDHHC15, ODF2L, TCAF2, PEX26, SLC19A4P, ZNF382, ZNF527, SPATA6L, FRRS1L, GLB1L3, IYD, WTIP, MOBP, NCMAP, CCDC122, TMEM236, KIAA2012, ERVW-1, RILPL2, FAM227A, BLOC1S6, CRYBB2P1, SFT2D2,
ANXA13, RP1-76C18.1, CEP43, CYB5R4, TSLIG3C, CTD-2554C21.2, CFAP69, C4orf36, AKR1B15, CLN5, SACK1F, ZNF891, LRRTM4, RP5-1000K24.2, CFAP54, FTO, ZNF788P, ITK, SFXN2, AC073065.3, GFI1B, REDIC1, SLC26A8, TSPAN10, ALG11,
ATXN3, RP11-47I22.4, MARVELD3, IGFL4, EYS, ACSM2A, TBC1D8B, HCAR1, WHAMMP2, ADH4, GYG2P1, WDR31, SLC22A25, MAB21L3, POTEC, LINC02898, TMEM45A, C12orf60, MACROD2, RP11-308D16.2, WHAMMP3, IDO2, NWD1, SIGLEC8, PPP5D1P,
SRD5A1, MORC4, SLC37A2, MYT1L, SPINK9, NXNL2, PGBD2, POU2AF1, APOL4, GOLGA8R, KLF8, ANKRD36BP2, HTN1, TOGARAM2, NOS2P3, CCDC169, C15orf40, DISP2, CTCFL, FOXL2NB, FBXO15, SULT1C5P, RP11-153M7.3, ZC3H11D, ZNF101,
B4GALNT2, NANOGP1, CAPS, CYSLTR1, XRCC2, HERC2P8, RP11-226E21.4, GOLGA6L22, SH2D3A, RP11-386I23.1, GNRHR2, RAD51D, SHC4, ABHD12B, MGAT4C, PLPP2, SIGLEC10, ZFP14, FCRL5, RP11-44F14.1, CYP4F8, DCDC1, HERC2P5, ZNF431, PLA2G4D,
WDR93, SCART1, HTRA4, PRDM7, HSD17B2, KLHL6, RNF125, CCDC148, TPTE2P2, PATE4, POU5F2, MYO15A, SLC6A20, YWHAQP5, ADAM32, CCDC144A, IQCF3, CSMD3, CA5B, ZNF780A, MTCO1P25, EPPIN, ZNF200, UTS2B, DELEC1,
TRAPPC3L, TBC1D32, B3GAT1, METTL21A, SZT2, RNFT2, NPAP1, TESPA1, WNT9B, HTN3, ZNF480, BORCS8, C8orf34, ZNF37BP, PDZD9, LILRA2, PON3, SCIN, CTD-2311M21.2, UGT1A1, CFAP92, HLA-L, GLIPR1L2, ZNF429, EFCAB6,
KCNV1, ANKLE1, LRRC74B, HRG, KCTD19, ZNF37A, IARS2P1, EFHC1, BCAS4, GRAMD4P3, TRMT9B, RP11-153I24.5, RP11-749H20.3, ACSM2B, TMC2, NANOG, SLC9A4, SPP2, CYP46A1, FBXO48, CFAP221, CATSPER2, RBM28, SLC44A3-AS1, PPIAL4G
